ZBTB17 (zinc finger and BTB domain containing 17) (part 2 of 3)
Homo sapiens, TFLink, small- and large-scale evidence

Targets, continued:
CKLF-CMTM1, SLC27A5, HDAC5, B4GALT4, MC5R, HSP90AB1, MAPKAPK5, TCEA1, PIGP, DCUN1D3, BRD8, FLOT1, CIT, KDM4C, GEMIN8, RFLNA, LSM14B, KPNA1, RXRG, ADGRE5, HES7, AMER1, AIP, RBFOX2, MED7,
CCDC66, MZT2A, SMPD4, CLTA, RUNX2, ISOC1, ZBTB17, USP51, NPM3, HSCB, LAMB3, KLHDC8B, SELENOI, HIVEP2, CMTM3, CYB5R3, PPP1R2, LTN1, CALM2, PDE2A, FAM53A, R3HDM4, MAPKAP1, CDYL, CHRNB4,
MACROH2A2, SLC8A2, SLC30A7, C1orf105, SYNE2, PSME2, OPRL1, EIF4E2, ZNF521, ADRM1, PTX3, COMMD9, CILP, ADCK5, SETD2, CLASP1, AMIGO2, UBAP1L, SF3A1, CANX, HDHD5, NSUN7, MAT2B, FRMPD4, EWSR1,
CRIPAK, CRABP2, CFAP69, AP5M1, RC3H1, RAI2, CCNA1, NDUFB10, RTN4R, PCDH7, EXOSC2, UEVLD, VWC2L, CRTAM, SLC5A2, ATP6V1F, WIPF2, ZYX, ANP32E, ZFPL1, WTIP, KLHDC8A, LDAH, CETN3, COQ8B,
CCDC34, TRMT13, STAB2, IL4R, DYNC2H1, DNAAF11, SPA17, ZNF577, SFSWAP, PPM1B, RNF11, EHMT1, SELPLG, RPGR, SGF29, SHARPIN, LPGAT1, CAMLG, KMT2B, ITPRIPL2, LARP1B, UGP2, NFKB1, RPUSD3, RPL26L1,
KIAA1143, MMP11, ZNF385A, SLC7A6OS, PRUNE2, TSR2, RASSF7, SEH1L, AKAP8, ZDHHC15, ANKRD36B, NOL4, CHTF18, SNAI1, XCR1, TBXAS1, PRR14, MOV10, MDH1, GPATCH11, NDRG1, HINT3, ERLIN2, KLHDC10, MYC,
SETDB2, RIMKLA, ATP6V1G2-DDX39B, DYNLRB1, SLC35D1, AFP, HRH1, POMT1, DCAF11, SRRD, CACNA1G, TBP, SMC2, HOXA4, CDCA4, TEX2, TMEM115, INPPL1, STK40, MMACHC, CLINT1, NKX2-2, ATP6V1D, RIN1, DERL2,
RAB18, FKBPL, PGAP1, MRPL57, FBL, KIAA0319L, TENM3, WDR54, BRMS1, PGF, NAPA, GALK2, PRPF31, BMP2K, YPEL5, AGO1, DDX56, CPNE1, MEGF6, CEP290, MRPL35, GOSR2, SAAL1, CEBPB, LARP7,
CPVL, C6orf47, E2F1, EXOSC1, KCTD16, YTHDC1, MRPL39, NSFL1C, CYB561, BAD, PPP2R2A, PRRC2B, OSBPL7, ZC3H6, MYOM1, ZNF791, GDE1, TRAM1, MAEL, INPP4B, IRF9, WTAP, UTP4, KAT2A, TAF10,
COTL1, COLGALT1, SPAG17, AGAP1, LDB2, FEM1C, TDRKH, H1-4, ACSF2, ASS1, LYRM7, RSL24D1, RAB37, ALDH7A1, HNRNPA1, FLI1, WDR77, ATP5MF-PTCD1, TRAPPC2, NAA25, OTOF, DEDD2, ADIPOR1, SPRY1, BCL2,
ABTB2, CACNA1A, PDCD2L, FAM110A, PLEKHG1, UBE2I, DLX3, GTF2H3, TRIM23, GSTCD, BSG, HAVCR2, CCDC186, C11orf91, ADGRG1, CCDC181, SAMD12, CRHR1, LEMD1, CPAP, YIPF5, COX10, DIPK2A, ATR, RRM2B,
FBXO36, YJU2, NCDN, RPS4X, MORF4L1, TEFM, BEX4, SYT8, HEXA, SUV39H1, MPIG6B, VPS72, POGZ, TFRC, REX1BD, SKIC8, INTS4, CD55, MDH1B, PPT1, CPSF1, LMNTD2, TSPAN5, ATF4, NPPB,
CAP2, PIK3R1, CCDC12, NSD3, ZDHHC18, LANCL1, PSMB4, ANKRD2, SCG2, SRSF4, GNB4, LRRC14, CAPG, TMEM74B, AMPD2, FKBP14, LMAN2L, TMEM51, PUM1, TRPV4, AFG3L2, FDFT1, SENP1, SDR39U1, ANAPC10,
PRMT7, LRPAP1, RAPGEF3, ZNF195, TMT1B, TRA2B, SERPINB8, BCL2L13, SH2D7, SNRPE, TYMS, GUCD1, SPINK4, BCKDHB, RXFP4, COMMD7, FRMD5, ORMDL2, AKAP9, ASPHD2, SQOR, SLC11A1, PNPLA6, PNPLA8, CDK5RAP1,
SMG6, MYNN, JADE2, INAFM1, TCAF1, MAF1, HELQ, COL8A1, FKBP10, PSMD13, RUNDC3A, ALKBH2, ACTR8, STX16, CIAO3, LUC7L, TMEM132B, ZC3H12C, OGFOD1, SLC66A1, MCOLN1, ZNF771, RYR3, FAM177A1, MRPL54,
SCRT2, KCMF1, KRT7, EDF1, MITD1, CGREF1, ELAVL2, IPO5, POLB, SRSF1, SACK1B, CASZ1, SAPCD2, RNF217, SFXN5, KRT86, GJC1, HRK, GRPEL2, POLR3K, SLC35F5, RELB, PIGL, SLC35E1, METTL16,
GAS2L3, ERVK3-1, NECAP2, HTR3A, FGF5, ARPP19, XRRA1, KIAA1586, LGALS12, ZNF579, TAF5L, SLC39A11, TRAV12-2, CCDC184, PDE9A, EIF3G, PPP1R13B, PAWR, MRPS28, ALCAM, TOX3, LSP1, SDHAF3, ZXDC, USP7,
SREBF2, ZNF419, FIBIN, LRRC8B, TAF3, CHMP3, CPSF4, ZSCAN32, BAP18, RPL17-C18orf32, TAF13, TUB, TBX6, KXD1, RABGGTB, SWI5, UQCC1, SPHK2, ARRDC2, FSTL3, PPIH, GARIN5A, ADH5, POFUT1, SLC16A5,
RPL36A, RPL27A, SYNJ2BP-COX16, CEP57, BLVRA, TMEM109, P3H1, MED15, KLF10, RIDA, DHX33, PIGM, UBE2Q1, CCNP, HIVEP1, TRNP1, TMEM64, RPTOR, TFIP11, MRPL9, PDE4B, PNPT1, AP1S3, CNTN1, SCAF1,
CREBL2, BMS1, IKZF2, SLC25A3, NCOA2, ARNT, STAT5A, ZNF627, RPS25, LRP1, CSRP3, ZNF766, RAB30, TIGD4, SCYL3, KIAA1217, ANKS6, OMP, H2BC13, ZBTB9, DAPK1, MEA1, ZMPSTE24, ANXA3, SLC6A8,
WBP4, TMEM69, OXNAD1, ETS1, POP4, RTTN, MIDN, BARX1, NUP133, REST, MARCHF7, GPC4, ENDOV, TATDN3, ZNF2, NPHP4, SHLD3, SPINK2, AASDHPPT, PACC1, NARS2, ING4, PCGF2, EIF2B4, SIGMAR1,
AIMP2, NDUFA3, TMEM39A, RBM12B, ANAPC16, STK10, ZNF516, FTCDNL1, ZER1, DYNLL1, REN, SDHAF4, LRWD1, CD59, ACP6, POC1A, NDUFS4, ATP2A2, IFRD1, PDK1, UBQLN2, CDC27, DAGLB, GPR37, ZMYM5,
BIRC3, THADA, ZMYM4, IGHMBP2, CPOX, PRKAR1B, MRPL47, FHIP1A, PHTF2, KCNH3, MGAT4B, PTPRE, TAF1B, TRABD, PREPL, MT-ND4, ZNF43, C12orf42, RRM2, BPIFB4, CCDC82, ZBTB47, UBE2F, HOXA9, PITX2,
ABHD14B, WFDC1, PPIE, APLF, PIAS3, ABHD16A, FGFR2, RCAN3, TMEM121, CBFA2T2, PRELID1, PPM1N, EXOC8, AGFG1, TAF6, SLC36A3, CACNB2, RBM8A, KLHL35, VPS13B, ATE1, RNF24, ZNF223, EXTL3, SPACA9,
TNFRSF21, POLE3, NECTIN1, WDR27, NOAZFP, YY1, PLCG1, ITGB4, MYBPC1, WBP1, PCDHB15, CRNKL1, DST, RAB3D, SLITRK3, KIZ, CD63, EPPK1, ATP5MC2, SELENOK, DMAP1, GFM1, CRB2, EREG, PHLDA3,
RPSA, SPPL2B, TMCO1, BOP1, SPRTN, PPM1K, EDEM3, APP, WDR6, CEP15, PDLIM1, PPAT, AIDA, NAGLU, MCTP2, FAM156A, DDX51, ZNF770, SUZ12, MIER1, RUSF1, CNOT8, PRPF19, CCDC159, CCK,
SAV1, TMEM18, SRSF10, NXT1, NAGK, LETM2, TMEM94, MTMR10, AP1M1, RPA3, PAICS, GMCL1, NEK6, UQCC2, NSG2, TGFBR3, LRIG2, PRKAA1, GNG5, NTM, PPIL2, MITF, LPAR3, DRG2, FUS,
UNC45A, ARHGEF38, VPS37B, ZNF275, NBPF26, DNAJC16, ZFP64, SPATA6, DIABLO, ILF3, CMTM8, BLTP3B, ZNF23, NIPA1, BRD4, ADAMTS12, DNAI1, NUDT8, COA4, GFER, BLCAP, PYROXD1, SEC13, RAD54B, TRIM16,
DYNC1LI1, TSPAN4, ELF2, LEO1, ZC3H11A, DNAJC18, NDUFA2, IRF2BPL, GFI1B, GSK3A, ADAM19, MACF1, INO80D, PPP1CC, MYT1L, ZSCAN26, RAD51B, SGCZ, MRPL3, PLAU, PSMD5, TSC22D1, TRGV9, CSTF1, PTOV1,
FGF22, FYTTD1, PPM1G, ADGRE2, KDM3B, ZNF583, SLC52A3, CYP2B6, HAND2, MSLNL, LENG1, FTH1, CDIP1, ZNF260, UBE4B, CPEB1, METTL25, AHSA2P, ZNF83, ZNF530, ZNF513, ING5, TUBG2, TIPRL, WDR1,
TUBGCP5, PIK3R4, CAPZA1, ABCA3, NAGPA, BMP1, MYBPHL, TCF25, STXBP2, SUPV3L1, GRHL3, PTGR1, ESYT1, CFAP410, NOP10, TYSND1, C19orf12, DYNC2LI1, ZNF697, MAGOHB, C21orf58, BMERB1, VPS33A, YBX1, COMMD3-BMI1,
RIC8A, FSTL5, TTLL3, KPNA4, BHLHE41, SCAF8, FBXO22, XBP1, PGAP6, HOGA1, LMTK1, ST3GAL4, FAM149B1, REEP3, WBP2, NUP43, INKA2, ZNF3, NTAQ1, ELF1, GFOD1, NRK, JAGN1, CDCA7, ZNF799,
BPTF, SCAMP4, ATP5MC1, AAAS, ATP5PO, MRPS26, F7, FGFR1OP2, VAT1, ZNF30, LUC7L2, SLC4A1AP, SPACA6, GRAMD1C, KANK2, HLA-DRA, PBX2, DDX39A, FCF1, HPF1, SREK1, SQSTM1, AP3M1, ANKRD37, SNRPG,
TPRA1, DPY19L1, CDC45, LSM10, ACTN4, LMBR1, QRSL1, TBL1XR1, DCXR, SLTM, EIPR1, CBFB, LAX1, AJUBA, SERP2, DUSP14, DHX34, SDCBP, CTBP2, ZNF746, RSL1D1, PCDHAC2, NKIRAS2, PSMC3, MIIP,
SPNS2, ABHD14A, CNOT12, DNAJC30, GTF3C2, SH3GL3, SZT2, C12orf57, CDC42EP3, CHI3L2, FJX1, GTF2E2, ITPR1, ENTPD2, UBE2M, RAB27B, GATC, PTBP1, CSRNP1, NAA60, PRKAR1A, ELSPBP1, ADGRD2, GGN, SH2D6,
COX6B2, ZNF608, YES1, ARHGAP27, MKRN3, MGA, ATP1A1, SELENBP1, LRCH4, AUP1, COL4A2, TEX9, NDUFB6, DMC1, GRHPR, FBXO16, C19orf53, KLRC1, ATP5PF, SANBR, DCBLD2, CYB561A3, CCNYL1, CDC42, SP2,
HELLS, DMTF1, GRAMD2B, USP30, ZNF740, SIRT2, MRPS23, CLDN7, BAG1, ARAP1, FAH, PHF11, DTD1, FASTKD4, PPP1R18, CARS2, COMMD6, DBT, CLIP4, ZNF446, PTPRZ1, LDB1, CWC27, APOM, CELF6,
SMCO4, PMAIP1, NUP188, CKS2, MCUB, TSPAN9, TMEM132A, HGSNAT, GRIN2A, TGFB3, PYURF, BHLHE40, SCARB1, BAG5, TSLIG1, PCK2, TAF1A, NCOA6, REXO5, HMGA1, ELMOD3, UBE2Q2, CRLS1, STAG1, SGO1,
PRDM15, ELP2, ZNF827, RELL2, GPR137, PER2, FKBP9, WASF1, DUSP8, COL4A1, BASP1, GIN1, PTGES, CDC42EP4, ARRDC3, ELL2, CCDC171, RABGGTA, ACTA2, FDX2, VPS52, SNCG, FIBP, FAM193A, C1S,
ACTMAP, ZNF589, CDH24, ALG11, AKAP1, STX5, SLFN13, SLC25A39, MLH3, RSPH14, RNPS1, MYO5B, TMEM198, IGSF11, ZNF678, CDADC1, FAXC, ZCCHC24, FGF1, SPARC, PEX19, WDFY2, KRT8, CHAMP1, PHF13,
ZDHHC6, PPIL3, PFKFB3, PCDH10, SH3RF1, RLIG1, HSPB3, DDX24, ZMYND8, C1orf216, ZNF609, PPIB, SART3, PGAP2, UBQLN1, ACSS2, LARP4, PLSCR4, ME1, MFSD11, PRPF4, CTHRC1, TOMM70, SRF, PRIMPOL,
MOK, E2F7, REV1, DIDO1, PPP4R3A, TRIM7, ZBTB7A, SLC2A4RG, LHX4, RGMB, SNX24, DOCK6, ARSK, FBH1, ITGB5, RAB11A, SCO1, VASP, FASTK, APEX1, EME2, SLC6A6, RAD23B, SNX3, ZKSCAN1,
CARNMT1, NDST2, FEZF1, TNKS2, TMTC3, AVPI1, ERCC5, EIF5B, PDCD10, EEF1AKMT2, LUZP1, PRKAR2B, ILRUN, OBI1, SLC66A2, IGF2BP1, GALK1, FAF2, RND3, NDUFA12, EXOC7, NBPF1, RIC1, ZNF566, SUMO2,
TFEB, DISC1, WDR7, EMILIN1, C19orf33, LRRC40, REEP2, PDCD11, FOXA3, SMU1, ARL2-SNX15, FURIN, BTG1, DYNLT2, B4GALNT3, UGDH, DGKB, NPC1, SLC25A37, SDC4, GRB2, SAP18, FAM9B, PAIP2, NACC1,
MRPS11, MTREX, GTF2H4, FREM2, CHRNA7, SEMA3C, THTPA, CHMP7, LANCL2, ZNF391, ZNF354C, SLC10A7, SARM1, EYA1, ZMIZ1, SEC61B, CYP4F3, STIMATE, MLST8, TRAF6, TRIAP1, GPX5, SMG9, PARP10, RIOK1,
ALKBH8, TIAL1, TRAPPC3, PEBP4, ARL6IP4, SLCO4C1, DYNC2I1, TUT7, IL15RA, RXRA, ATG7, TYW3, VAC14, NDUFB7, DECR2, TMEM192, FAM174C, MCRIP2, SNX5, GVQW3, CCNE1, WDPCP, ZNF599, RALGDS, PRDM9,
SCNN1A, PHLDA1, GPR137B, RNF185, DDAH2, SLC39A13, MIER3, AZIN2, MIF4GD, ZMYND15, LRRC25, ST7L, ARAP3, GPD2, BIRC5, RASGEF1A, SASH1, PLPP6, NCSTN, COA3, MYO5C, ALKBH6, NDST1, UNC50, MYORG,
HERC5, APTX, MTIF3, TIMM10B, GLYATL1, ABHD18, RTL8C, SMYD3, OLIG2, UBR2, DHODH, ZFYVE19, CABP1, TMEM50B, CC2D2A, ADAMTS3, KPTN, TEP1, HEY2, CELF4, PARD3, PTPN18, LRRC8D, PRKCD, LCLAT1,
SRSF7, DOCK8, STXBP3, METTL15, NDUFB2, SQLE, SLCO2A1, CMTR1, DOK4, ERAL1, EIF3B, APOBEC3F, TNFSF13, TSR3, WDR93, TSEN2, GINS2, PRKACB, SH3BP2, PMS2, HBS1L, ZBTB6, KCTD2, PPP6C, CACFD1,
COX6C, TOR1AIP1, NCOA3, MROH2B, CISD3, ZNF780A, SMCR8, MICALL1, ZNF32, P4HA2, RNF214, ATP13A1, UNC13D, MED12L, MND1, ZNF300, PTGER2, CDV3, GLRA1, DONSON, ZHX1-C8orf76, NLE1, AZI2, AHSA1, EAF1,
ATP6V1E1, IGSF9B, FAAP100, ACBD6, JDP2, CUL4B, RNASE11, RPL8, DYNC1I1, ROCK1, ZFYVE21, LSM14A, SIGIRR, AFAP1, ERI1, GRB14, ARHGEF26, MPP2, MAST4, CCT8, CHTF8, DOK6, CITED2, TMEM70, FSCN1,
EPS8L2, TRIB3, TAF4, CEP55, CA14, ADCY6, NDUFC2, MRPL2, FOSB, ADGRV1, ASIC4, LY6K, TMEM74, NIBAN1, RAB3GAP1, MAN2B1, FICD, FEN1, PAFAH1B1, FGD1, SLC27A3, ABCB10, SMIM30, EXOSC5, SLC25A21,
GATA3, IQCH, ZNF169, KAT7, BNIP3L, ATP6V0A1, IFI6, DDX46, SUGT1, EFHB, C1orf52, IGF1R, EHD1, USF3, PROM2, LRIG1, RRN3, PGD, NXNL2, AEBP2, USP37, TIPIN, HS2ST1, PPA1, ZNF552,
ERH, HAUS2, DDX20, ASCC2, EPB41L3, ZBTB35, PANK3, NANOS3, DDX49, MAGED2, SLC1A1, ECH1, TMEM9, PRELID2, CYP4V2, PEX5, ENC1, VSIG10, ATG4A, KDM5A, UBE2V1, KCNN1, SS18L1, EEF2, DUSP13B,
EXOC3L4, TRIM13, ALDH1A2, HID1, NODAL, POMGNT2, HMGN5, TMEM68, PRRC2A, USP46, RHBDD2, CSPP1, ZBED11, MISP, DUSP1, WDR90, RIMKLB, ARTN, UTP14A, CRYBG3, JAKMIP2, ZNF232, CCDC87, ACTR2, PSD3,
TYK2, RPL36, NR1H2, KANTR, SORD, TNPO3, PLK3, SEMA6B, TOX4, NRN1, OGFOD2, HDLBP, UBE2W, NDUFS1, GAN, MZF1, DTWD1, ENTREP3, NFIX, PACRG, SMIM10L2A, ZEB2, FAM219A, PRICKLE1, B3GNT8,
ZC3H3, SLC35B3, EIF3E, SNX21, SRP72, CBX1, HOXB6, CAMK2N2, MID1IP1, FEM1A, RAB5IF, IMPACT, HNRNPU, DYRK4, AMD1, GPSM3, AP1S1, VIL1, EMSY, GPX1, CLK3, SH3BGRL3, FXN, COL9A2, SEC61G,
SLC2A1, GATB, ZNF121, ATP5F1D, PRKD3, GABPB2, MVB12B, PTGR3, HAPLN2, HHIP, GLRA2, SEZ6, P2RX6, SLC31A1, BRIX1, PPP1R14B, HOXC5, TYW5, BCL3, TRIM69, NAP1L1, MCL1, NOS1AP, JPT1, ASF1B,
COL16A1, NUP107, ERP44, LRRC37A3, SELENOH, ID4, DNAJB4, TRAPPC11, KDM4A, DCAF7, HACL2, CDK18, TSPAN33, SLC30A4, UBE2T, EFCC1, CYP51A1, NELFA, GABPA, NOCT, MAGED1, CGGBP1, MR1, EXOSC9, SLC9A1,
FAM220A, ZNF524, CCDC22, ZNF140, SBK3, MAZ, LCA5L, ZNF350, THAP11, ZBED6, NFKBID, DLG2, ABLIM3, TRNAU1AP, FITM2, MYEOV, EIF2B5, PPP1R21, RAD51AP1, GHITM, KDM7A, PTTG1, RALGAPA2, RPL31, KCNC1,
LMTK3, FOXJ3, RGS14, BRAF, GLCE, KCTD15, RPL13, CWC25, ELANE, ADORA2A, NTN4, GOLM2, DENND6B, RAI1, LGALS1, RBM45, UNC119B, TSPAN19, MBD1, VMAC, MCOLN2, STRADB, MED20, CEP85L, USP9X,
PIGR, SEC11C, G2E3, RBM18, DDX50, GINS3, UBE2D4, NUBPL, BEX3, MYADM, SNU13, NRG4, EPS15L1, ASAP2, CCDC62, RCOR1, MAML3, TMCO6, NDUFAF7, TRBV13, DNAJC12, TIGD2, ZNF248, CRY2, LYSMD4,
HMMR, CSNK1D, TLCD1, INTS6L, TULP3, RPAP3, SLC39A10, BTBD7, SLC7A6, AZGP1, RFC1, SS18, PYM1, LIMK1, ZNF337, PRPF6, FZD6, H2AX, COPZ2, TFPT, SEL1L2, F2RL2, RPL6, MASP2, FGF19,
METRNL, COX8A, TFAP4, MEGF8, CD151, USHBP1, PLCB2, AURKAIP1, SOWAHB, SYNDIG1, C11orf65, TAX1BP1, MAGI3, ATP6V0A2, TBC1D1, SKA1, RAPGEF2, BTBD10, CKB, C12orf76, ZFTRAF1, PLD3, CHLSN, IFT52, CENPL,
MAPK8IP3, ECRG4, CGRRF1, PNMA2, DAZAP1, OSBPL10, CSPG4, AHCYL2, ARFGAP2, TASOR2, AFG2A, GABARAPL2, ATP1B1, BSDC1, IL1R2, ZNF354B, RNF5, LRP10, PPCDC, UFD1, SCN4A, SDHC, PDLIM2, CRAMP1, SETX,
STAC2, NAA38, PHF12, BEND5, TRAF4, RSPO1, ARFRP1, ZNF284, EPG5, ZBTB45, ZNF26, GAD2, DUSP19, MAIP1, ZNF732, ITGAV, IL5, TGFB2, IGF2BP2, BAIAP2L2, PKP3, NDUFS7, PDCD4, TPGS2, ZHX1,
PTDSS2, TPRN, TMEM126B, CNNM3, SYT14, AKAP8L, ASAH1, ALKBH3, UBE2L3, RAP2B, SERTAD1, TIFA, CLDN12, ANGEL2, CRX, ZNF18, TMEM250, WWC3, DNMBP, ELP3, NDUFB8, ARHGAP10, CDK11A, ARHGAP32, ANKRD1,
TIGD6, ADORA1, DACT1, RMC1, TRMT61A, KCTD21, DIO1, SOD1, C3orf49, CCNY, ARHGEF16, PROK1, RTN1, SEPTIN9, IQCF2, PCMT1, CHURC1-FNTB, TET1, SH3BGR, LHFPL2, PABPC1L, C6orf58, TMEM138, COQ5, ADPGK,
CPM, OSBPL5, ZNF224, SLC30A9, NDUFS5, PMPCB, PVR, ADIPOR2, UAP1, TBC1D13, GPI, HES1, TIMMDC1, RDH13, PDLIM4, KIFBP, PIDD1, REL, WWTR1, STAG2, TMEM161B, COLGALT2, TTC13, SEMA3B, TGFBR1,
DYNC2I2, DNAJA2, NQO1, C10orf67, MMRN2, BANF1, GBA1, SLC7A10, CNTROB, CGB7, MTMR11, EP300, GART, TSPAN18, ITGB3BP, MCTS1, NUDT3, DNAJC19, FOXF2, APLP2, INPP5K, EHMT2, SLC9B1, ZSCAN31, DIP2A,
CCDC137, CCDC157, GIPC2, CSNK2B, SLC12A2, L3MBTL2, IGFBP5, COL4A5, SMAD2, TAF15, FAABTP, KIF21A, ARAP2, SMO, HECTD3, NKX3-2, MYH11, CAB39, ZNF425, DPH3, MLF2, SLC10A4, IGLV1-47, RARA, CCDC102A,
CAMK2D, RPRD1B, PTPN12, PHF5A, TNS4, PPP1R8, IDUA, TMEM33, PSCA, ATP5F1B, EOLA2, GLS, RIPK2, FBXO45, NREP, GPR107, DPH1, GDAP1, CPLX2, RUNDC3B, MARCHF9, CCNI, LOC730098, UBFD1, CPNE4,
KIRREL3, AP3B2, MAX, NUP155, GSTK1, PPOX, YJU2B, ZFP14, GLI4, LRFN3, ADGRF4, SCRN2, TRIM2, DUSP3, PLEKHA6, TMC7, ZCCHC17, POLR2H, STK17A, MFF, VPS50, SLC25A4, DNAJB14, RPH3A, BNIP1,
METTL5, TBL1X, RNF31, TOB2, SPSB2, STAT6, KLHL27, DCUN1D2, POLD3, CCDC74A, ADAMTSL5, TMEM65, GOLGA4, SEC14L2, HTD2, EEF1AKMT3, TRAPPC2L, FKBP15, EPHA2, KIF5C, NUP153, CYTIP, AGT, ZFP37, HSPA6,
OST4, RORB, NKAIN2, WASHC2A, MRTO4, PAK4, NEXN, HNRNPD, SYNPO, RAP2C, ADAP2, TSPAN31, RUFY1, PIGV, SOX8, TMEM44, EDC3, KRAS, ZNF684, ENKUR, BMPR1B, CIP2A, PHF21A, RERE, PARN,
FH, MST1, ARID1B, KLHL7, FNDC3A, CSNK2A2, MIDEAS, KCNJ4, SNRPB, TBL3, CHST3, DAB1, KRT36, TBC1D9B, ACTR6, ZNF672, ROCK2, ZNF736, PSTPIP2, CNKSR3, RCOR2, EIF4G2, ZNF8, LGR5, PPP2R3C,
PPP1R3E, NUP58, DGKZ, HMGCS1, HPSE, CBX7, FABP3, RPF2, RAB34, AAK1, POLR2I, ZNF724, HINT1, WNK4, DENND1A, EIF5AL1, YTHDC2, CYCS, WDR18, DRD2, AKAP7, FRMD6, TSFM, USP24, TRPC4,
RACGAP1, HLF, SLC71A1, DESI1, USP2, DAO, ZNF385B, GFI1, HSPA4, PFKFB2, CLDN4, APOBEC3B, PCED1A, ARK2N, PIK3CA, ODAD4, TTI2, TARS2, BLOC1S6, MBNL1, FAM161B, PDCD6, STMN1, MAPK6, CAPN14,
RETREG2, MYOM2, SLC38A7, ARF4, PLEKHB2, ZNF774, LRP2BP, DCK, GNAT2, TTC27, DLX1, CCBE1, RPP21, XPO6, RFX5, SYMPK, IQCK, CDCA2, KLF7, DENND2A, AMACR, KAT6B, RWDD3, WRAP53, SORBS2,
FIRRM, SREBF1, TRIM5, CHD3, TMX4, ANAPC2, CCDC134, GATM, ICA1L, MRPL40, ZNHIT6, AUTS2, SFT2D3, SPCS2, PET117, PLCXD3, MINDY1, CDC73, INTS7, LURAP1, ARRDC4, SIX5, SLC18B1, SERPINE2, POLA2,
RAPGEF4, TRIM11, PLCB4, FOSL1, NOTUM, MORN2, ALDH18A1, PCDHGC5, GGA1, GALNT17, IRX3, ZNF436, ATP8B2, SSR3, ADCY7, SELENOW, TMEM9B, HSPB2, ARL6IP1, PTMA, NUBP2, LEMD3, SEC24D, CALCOCO1, ZNF792,
C9orf43, PREX1, PEMT, DNMT1, UBL5, MAPK14, TAF1D, MCEE, IKBKB, ADRB1, BBOF1, HNRNPM, ARHGAP19, BZW1, PTPN11, LDHB, GTF3C3, ANTXR1, TRIM47, RNF123, ARPC5, PIF1, SLC39A8, TIMCC, ST8SIA1,
PGM2L1, DOK7, ERCC6L, FRY, GTF2F1, CERS6, TRA2A, TMEM41A, TBCK, ALKBH1, SRD5A3, VPS53, SRRM2, POU2F2, MIGA1, P2RX5, UXS1, HSD17B14, ANKRD13A, GGNBP2, INSR, ADPRS, TMEM231, NDUFS2, NONO,
CGB3, POLR2L, ZNF561, HSBP1, TASOR, DECR1, CRACD, ULK4, MRPS16, ACTR3, TSHZ3, CHCHD2, ZNF706, NBDY, NSUN5, AATF, TMCC1, EIF3F, GON4L, NF1, MAU2, MTHFD1L, EGFR, TMEM263, TRIP6,
MTFR1L, FAM241A, CD19, PDGFRA, MEMO1, PATL1, UNC13B, SIX6, ZNF343, DOC2A, PTK2B, CRIM1, RASSF5, PSMC2, WWOX, TNIK, SLC23A1, ZNF888, NUP37, DIAPH3, TRMT10C, FAT1, ISCA1, LOC645967, MAP4K5,
PDZK1IP1, SMC5, HYCC1, ETV4, GABPB1, CALHM2, HSD17B6, COBL, METTL26, ACTR10, ARMCX5, RNPEPL1, NTMT1, IL11RA, LRRIQ3, RAB26, EEF1E1-BLOC1S5, ZNF17, SAMD13, FUT5, TMEM256-PLSCR3, EPC1, NPTX2, EI24, NRP2,
SMIM12, PACSIN2, TAF12, PCBP3, VAMP4, HUS1, SHMT1, C11orf86, DHX8, CLPTM1L, PFN2, SPSB3, NEUROD2, CCN1, ZZZ3, EEF2K, BAZ1B, PPP2R2D, INTS3, TPX2, OSBP, STC2, ZNF219, IRF2BP1, SACK1E,
TRAPPC6A, ZMIZ2, API5, ST6GAL2, SEMA4A, KANSL1L, PACSIN3, CRYZ, RGS4, CCR10, POLR2A, CNPY2, ACOT12, COPS7B, USP49, UNC80, SYTL2, G3BP1, ENPP5, DGKD, PKP4, HMGCL, NFIA, EGR2, C6orf62,
SEC14L3, SINHCAF, POLR2J, NDUFA9, PTPRK, C2orf76, NOB1, ANKRD6, ADGRF3, GPX4, AGBL3, TP53, ASNSD1, STK35, ISOC2, MIX23, TMEM11, ATOSB, IMP4, TINF2, FAM117B, CHMP5, GNAL, TUBA1A, PPEF1,
LMBRD1, NDOR1, NET1, NABP1, RUMY2, FAM86B1, DNAJC13, CFAP206, BAG2, PADI1, CITED1, GRAMD1A, BICRAL, TEDC1, PEX1, TRIM62, ZSCAN9, RAB4B, SGTA, STK32C, SNRPA, TMEM117, ARHGAP12, DBNDD2, FUT6,
ECI1, QKI, RNF181, CRCP, KLF2, BCO2, CD300LG, ATG14, ZNF510, VOPP1, PALB2, POLR1F, SCNM1, FAM47E, SOWAHC, OTUD4, PTAFR, CEP250, ADAMTSL4, TSPAN1, TCTN1, BTG4, RGS3, ALG9, RPS8,
TIMM17A, GCHFR, PSMA6, C17orf58, NUMA1, PTPRN, RHOJ, EEIG1, NKD1, USP27X, ZNF836, ZNF85, LZIC, PLEKHA7, PSMB5, DYRK1A, STX2, AKR1D1, METTL21A, SLC47A2, SLC60A1, SOBP, CCDC25, NUP93, FOXA2,
EPCAM, SSTR5, ATP8A1, DGCR8, DHRS12, ZNF25, DUS4L, BIN1, ARL1, CHST12, CCDC174, CAAP1, PPP1R9A, TBC1D8, FDXACB1, MARVELD3, CCDC59, TRAF5, APBB1, LZTS2, NIPAL3, ECE1, QTRT1, ERRFI1, TOMM40L,
BMI1, RPL27, IQCN, SNAPC3, PHC1, SLC46A1, TPD52L1, KRT19, U2AF2, FLNB, YY1AP1, GPHRA, DNTTIP1, THEM6, SERP1, SNIP1, ATF5, MMEL1, TBC1D32, PARP2, GAD1, MAPKAPK3, MRPS10, CS, NDC80,
TAC1, ACAA2, MARS1, C19orf38, RSPH3, HSPB9, CARD19, SMG8, NPHP1, SEMA6D, MIB2, AGAP3, TEAD4, CCDC86, HLA-DOA, CPEB2, HRH2, TKFC, GRN, SEPTIN10, POM121C, VPS37D, HAS2, GSDMD, P3H4,
UBE2H, RAPGEFL1, EFNA3, SPPL2A, SIGLEC6, CALCR, TMEM121B, TACO1, NCOA7, REEP5, EMC1, CELSR2, RANBP17, SLC44A3, PKD1, ZNF501, AHNAK2, PTBP3, SLC1A3, CMC1, ZFP36, KCND3, RPRD2, HIRIP3, SLFN12,
NGRN, KCNK2, TP53RK, DYNLT2B, AP4E1, ZNF691, NAA50, TYW2, CLPTM1, RPS15A, MUC12, PLCG2, AREG, SIRAL2, ZCCHC8, LAD1, TBC1D31, ERI3, ZIC2, COASY, ATG4C, MGMT, RGS16, VMA22, ZNF285,
SH3BP5L, CLDN23, STOML1, USP41P, INTS5, CORO6, CSRNP3, TRGV1, SPAG1, CIZ1, EDRF1, PTPRU, DEPTOR, TBCE, COQ4, EXOG, SMIM7, CSE1L, SPC25, TJP1, KSR1, TMEM209, UTP25, RPL12, SOCS5,
WHR1, CDC123, DPP3, ZNF160, ARHGAP11B, DCUN1D5, FOXN2, DCAF4, ANKRD11, LEMD2, PFKP, DRAM2, AP1M2, TRABD2B, SEC14L1, IL4, RAP2A, PCDH8, HMGB2, MED14, DACT3, MRPL49, GCFC2, YBEY, ACAD8,
RUNDC1, TNNT1, SHISA5, GMFB, ZNF775, CCDC192, WIPI2, MCF2L, NACAD, MDH2, H2BC5, FAM114A2, TOR3A, SNAI3, RER1, DHRS1, TOMM40, PRRG4, PSORS1C1, GNL3L, PRR34, DNA2, LAPTM4A, CYB561D1, UROS,
TRAPPC2B, MORN4, CCDC106, CSNK1G1, RPS24, TAMM41, DPAGT1, CRYBG1, GAB2, RRP15, MCM7, SLC25A5, TPK1, PTS, METTL3, MPV17, SMARCA4, ACYP2, PEX16, PPP3CA, HACE1, RORC, RPS28, GSR, PHYKPL,
SNRPD2, WARS1, NOTCH2NLA, CTIF, CRACDL, GALNT2, SETD1A, AMBRA1, IL17RE, NMT1, GMPR2, ARMC7, BOK, SYNGR3, EEF1AKMT4, OGA, MRPL28, SKIC3, GMNN, RBMS1, PEX11B, BAHCC1, NRF1, GNAO1, SEC24A,
BBLN, CAPN13, ZNF718, KLK4, ANKRD54, RPS6KA5, RPL17, FNTB, YAE1, FAM222B, ERC1, TRPC4AP, FDXR, SPATA17, DTX4, SFMBT1, ABCA7, H2AC7, FAHD2A, LRGUK, POLR3E, MXD3, CCDC9B, PRDX4, CACNG2,
LTO1, ZMAT1, STAP2, MARCHF8, LIN54, MMUT, GID8, ARID3B, ZBTB7B, ACAP2, DYSF, PLD4, ARHGAP40, RAB23, TNFRSF10B, MTMR2, ISG20, RPL4, ZNF695, MALSU1, CORO2A, CHPF, EEF1G, HNF4G, ARID5B,
SUPT4H1, FBXO30, SAE1, TBC1D2, FIS1, PDCD7, EEF1B2, MED6, SETD9, NDST4, CNN2, PAXBP1, IFT38, INHBE, WDR70, INPP5J, EBI3, ZNF276, VPS26C, PITPNA, GPN1, GGCT, KRTDAP, DLK2, FBXL8,
RALGPS1, ZNF687, CENPT, GRM6, RNF38, DUSP12, RTN4, DLAT, WDTC1, DNASE1, RC3H2, HLTF, NR4A1, SRGAP2C, HAUS5, NMRK2, MRTFA, ADGRL2, ACO1, SLC25A36, TMEM79, AP2M1, ACER2, PUM2, GSE1,
AK2, MOB1B, POLK, DNAJC8, SCNN1G, HSPA13, CD44, TXLNG, ALG10, PARP4, SERGEF, KDM5C, KIF13A, ARID4B, NCBP2, ZNF563, CREBBP, GALNS, HARBI1, DGUOK, TWSG1, DLC1, MAP3K3, KIF9, FOCAD,
PDE7B, MTF2, GRAMD1B, RUFY3, POLR2M, OS9, SEMA4D, CYP20A1, ATP13A2, P2RX2, ITGB1BP1, PEF1, PPP1R1B, ARPC5L, RASSF1, TMC6, ZNF280D, RLF, UBLCP1, MMP2, LARP6, KCTD7, KICS2, MORF4L2, CGNL1,
TCF7L2, ZNF787, NEU1, SOX6, LMNA, DNM2, NANS, ZDHHC21, KDR, C11orf71, SCUBE2, SLC29A4, SIPA1L1, BORA, CEP57L1, FOXJ2, TMEM25, ETFBKMT, MAD2L1BP, FAM110C, KATNAL2, DYNLL2, UTP23, PDXK, ZDHHC4,
SMYD5, ZDHHC12, CDC20, KDELR3, CLSTN3, TRAV39, RPS6KB2, MTUS2, FXR1, SSR1, HTR3B, EMP3, MAFB, FGF8, GBGT1, TBCC, TRMT5, MAML2, SNRNP200, MTA2, DFFB, SPINT2, CRELD2, PDPN, DVL2,
WDR5B, IMMT, CCNB1, RAB3C, MAK16, SMAD4, ANTKMT, DNAJC14, IRAG1, CIDEB, ALOXE3, PABPC5, DDR2, SF3B6, GTF2I, FCHSD2, COX19, KCNA6, DIRAS2, HNRNPLL, CLDN15, TPI1, ECD, HOXB4, KLHDC4,
CHRNB1, EN1, BRMS1L, KIF16B, MSTO1, RANBP1, ALKBH5, PDCD6IP, AKAP3, ECM1, ATG4B, CLHC1, HERC3, EFCAB14, SHFL, SLC44A2, NUP54, PKMYT1, CD22, COL6A5, LRRC26, DCTN1, ERCC2, LYSMD1, PCDHB5,
PDE6D, TAFAZZIN, SLC35A4, SLFN5, ELMO1, HOXC10, TRIM28, ZRANB3, IL23A, TUBB2A, AMOTL2, TDRD12, INO80B-WBP1, UMAD1, ARFGAP3, FMO1, TESK1, GANAB, MANBA, DLST, TRIP12, NOTCH1, DAG1, QPRT, HOOK1,
METTL1, SYN1, SUFU, EZR, AK3, SLC3A2, ACTN1, ATXN10, PLEKHG4, SLC26A11, TM7SF3, RNF227, COL1A1, ASB6, CFAP97, THEM4, LURAP1L, KAZN, WNT10A, ZNF146, SVIP, PHF23, SH3RF2, NFE2L1, UBE3D,
SHOC2, NEK2, COX7A2, NOX5, SMC4, MADD, PHF19, NUDCD3, FBXO38, C6orf89, ADGRB3, GSAP, TMEM191C, P2RX4, TTC28, STRADA, PGAM1, KLF13, CCSAP, ZNF484, TSSK3, SFMBT2, GALT, TRPV2, HELZ,
RBL1, NBPF12, IZUMO1, EIF3H, CCDC28A-AS1, GADD45GIP1, RBM43, ANKMY2, PPP1R12A, MRPS2, PPFIBP1, MTOR, PRKAG1, PABIR2, RNF115, SUGCT, EBPL, COA1, PCSK9, NUFIP2, ZNF616, PPIG, SLC25A40, PIGO, MIA3,
OBSL1, EPB41L2, IDS, ELK1, EMG1, ENAH, CPS1, LILRB3, H2AC12, CORO1A, RSPO3, PKIA, PRRT3, ADGRL1, APC2, BAZ2A, ZNF416, WIZ, EXOC4, GDI1, TTC3, NMB, F3, TNRC6A, CDC42BPG,
SREK1IP1, MERTK, ABHD12, RPP38, B4GALT2, RAB43, GDF11, SMIM10L2B, COPS5, SLC6A19, KIAA1191, MSRB2, CNNM4, CCDC15, KLHL23, H2BC12, DNAJC17, GAS7, HAT1, TMCC2, MRPL21, NDUFA11, METTL8, NFKBIA, TTC5,
TIMM9, CCDC178, AFMID, TMEM184A, SLC25A15, MAPDA, MRPL50, TCP1, PPP1R3F, CCNB3, RBM15B, ACVR1, RHOT1, HSD17B12, WAC, ALS2CL, ZBTB22, EFHD1, RPL24, PLA2G12A, SLC25A45, MZT2B, USP12, SLC41A2, ARF6,
ZNF189, CACNA1H, NR0B2, EML3, SENP8, BUD31, ZNF773, PMEPA1, STX6, TFE3, ZNF76, POC1B-GALNT4, NRDC, RTL10, LCTL, RMND5A, UPRT, ATP6V1A, GET4, TFDP1, GALNT9, ANKRA2, GJA1, PIP5K1C, PAFAH1B2,
ANO8, ARF5, ELMO3, TBPL1, OSGEP, KIF18B, ABCG2, CISD1, TNR, SLC7A7, CEACAM19, LONRF2, DNAI3, PRCC, FRMD4A, ESRP2, IL1RAP, AOX1, ANO9, CHMP4C, PAN3, PHAX, ARID4A, FBXO34, TOM1L1,
RNF7, THOP1, ACP7, ZNF696, PHLDB1, VAMP1, UTP18, CDH26, MYLK, DNAAF9, MRPS6, TUBB, ZBTB20, NMRK1, PBX3, PSMB3, PIGG, GMEB1, GPR135, PPP1CB, KCTD6, SNRNP27, DNAJC24, DPM3, ARHGAP26,
CORO7, ANKRD16, OSMR, TMEM63C, RIBC2, SAMD11, TALDO1, ZW10, STKLD1, HSPB1, SHMT2, SPSB1, SVOP, RPS7, EDC4, RBM22, SHISA7, CRLF3, SLC61A1, PRKAG2, CHMP6, POLDIP2, IKZF3, TDRD3, EPAS1,
TMOD2, TMEM238L, GLYCTK, DNAJC25-GNG10, MTO1, ZSWIM8, TUBA4A, ERMP1, POLR3A, APOD, SMIM29, CAMKK1, GPR20, RAP1GAP2, SNX30, CPSF4L, PHYHIP, MBNL2, CHIC1, MAP7D3, RASGEF1B, SRCAP, PDE11A, VSTM2A, TMEM186,
SLF2, DDX54, DDX39B, ZNF667, MAGI1, NR1D2, ELOVL5, NDUFA6, SMAD3, ATXN7L2, KMT5B, PCNP, OXLD1, THAP2, PSORS1C2, CALCOCO2, TOM1L2, MOCS2, STOM, RPA2, CCDC167, RBM12, SLC44A4, ADAMTS1, PRR3,
BEST3, ELMOD2, HYOU1, EIF2D, APOL2, DDX23, POLR1G, CFAP251, ERP29, H1-2, ATP5ME, USP19, LTBP3, DPH5, VIPAS39, IFRD2, MIMS1, MOB3A, GCNT2, OLA1, C8orf76, N4BP2, TMEM123, TMEM87B, IL40
